Organism: Homo sapiens
Source: miEAA, miRPathDB GO Biological process mature

microRNAs (4):
- hsa-miR-135a-5p
- hsa-miR-155-5p
- hsa-miR-205-5p
- hsa-miR-222-3p

microRNA set: osteoblast fate commitment
